all-trans-decaprenyl-diphosphate synthase activity
Aspergillus nidulans FGSC A4, Gene Ontology annotations

Catalysis of the reaction: 7 isopentenyl diphosphate + (2E,6E)-farnesyl diphosphate = all-trans-decaprenyl diphosphate + 7 diphosphate.

Identifier: GO:0097269
Synonyms: (2E,6E)-farnesyl-diphosphate:isopentenyl-diphosphate farnesyltranstransferase activity; 2-trans,6-trans-farnesyl diphosphate activity
Parent terms: is a prenyl diphosphate synthase activity
Aspect: molecular function
Evidence codes: IEA electronic annotation

Genes annotated directly (1):
- ANIA_10340 (trans-hexaprenyltranstransferase): enables, IEA
